GO term: molecular condensate scaffold activity
Species: Rattus norvegicus
Database: Gene Ontology annotations
Description: Binding and bringing together two or more macromolecules in contact, permitting those molecules to organize as a molecular condensate.
Identifier: GO:0140693
Synonyms: phase separation nucleation activity; phase separation nucleator activity
Parent terms: is a protein-macromolecule adaptor activity
Aspect: molecular function
Evidence codes: EXP inferred from experiment; IBA biological aspect of ancestor; IDA direct assay; IEA electronic annotation; ISO sequence orthology; ISS sequence or structural similarity

Genes annotated directly (12):
- Mki67 (marker of proliferation Ki-67): enables, IBA; ISO
- Liat1 (ligand of ATE1): enables, IBA; IEA; ISO
- Myoz1 (myozenin 1): enables, IBA; IEA; ISO
- Fam81a (family with sequence similarity 81, member A): enables, ISS; IEA; ISO
- Zar1 (zygote arrest 1): enables, ISS; IEA; ISO
- Alkbh5 (alkB homolog 5, RNA demethylase): enables, ISS; IEA; ISO
- Wnk1 (WNK lysine deficient protein kinase 1): enables, IDA (part of membraneless organelle assembly; part of cell volume homeostasis) PMID:36318922; ISS; ISO
- Cnp (2',3'-cyclic nucleotide 3' phosphodiesterase): enables, IDA (part of microtubule polymerization; occurs in microtubule) PMID:16103231; ISS (occurs in actin filament; part of actin filament bundle assembly)
- Spata18 (spermatogenesis associated 18): enables, IBA; ISO
- Syt1 (synaptotagmin 1): enables, EXP PMID:38177243; IDA PMID:38177243
- Prnp (prion protein): enables, IBA; IEA; ISO
- Surf6 (surfeit 6): enables, IBA; ISO

Genes annotated directly: enables, IEA; ISO (16):
Sqstm1, G3bp1, Top1, Nup98, Nck1, Tardbp, Cep112, Ubqln2, Ezh1, Nfe2l2, Cgas, Msi1, Pglyrp2, Pdzd8, Sos1, Wnk3

Genes annotated directly: enables, ISS; ISO (6):
Caprin1 Cidec Fmr1 Fxr1 Nlrp6 Tp53

Genes annotated directly: enables, IBA (4):
- Cdca2 (cell division cycle associated 2)
- Edc3 (enhancer of mRNA decapping 3)
- Edc4 (enhancer of mRNA decapping 4)
- Myoz2 (myozenin 2)

Genes annotated directly: enables, ISO (20):
Shisa5, Blnk, Rxrg, Mavs, Nup153, Lat, Nlrp1a, Ar, Mecp2, Lgals3, Nlrp3, Ccnt1, Ddx4, Nefl, Adgrl3, G3bp2, Fus, Brd3, Hnrnpa2b1, Daxx
